GO term: dGTP diphosphatase activity
Species: Homo sapiens
Database: Gene Ontology annotations
Description: Catalysis of the reaction: dGTP + H2O = dGMP + H+ + diphosphate.
Identifier: GO:0036217
Synonyms: 2'-deoxyguanosine 5'-triphosphate diphosphohydrolase; dGTP pyrophosphatase activity
Parent terms: is a nucleoside triphosphate diphosphatase activity
Aspect: molecular function
Evidence codes: EXP inferred from experiment; IEA electronic annotation

Genes annotated directly (1):
- NUDT15 (nudix hydrolase 15): enables, EXP PMID:38944687; IEA
